# pulmonary hypertension

Organism: Xenopus laevis
Source: Alliance of Genome Resources disease annotations
Evidence codes: IEA electronic annotation

A hypertension characterized by an increase of blood pressure in the pulmonary artery, pulmonary vein or pulmonary capillaries.

Associated genes (176):
- f5.L: implicated via orthology, IEA based on F5 (Hsa)
- tgfb1.L (transforming growth factor beta 1 L homeolog): marker via orthology, IEA based on TGFB1 (Hsa) | implicated via orthology, IEA based on TGFB1 (Hsa)
- serpine1.L: implicated via orthology, IEA based on SERPINE1 (Hsa)
- itga5.S: marker via orthology, IEA based on ITGA5 (Hsa)
- mmp9.2.L: marker via orthology, IEA based on MMP9 (Hsa) | implicated via orthology, IEA based on MMP9 (Hsa)
- pdgfb.S: marker via orthology, IEA based on PDGFB (Hsa)
- gata6.L: marker via orthology, IEA based on GATA6 (Hsa)
- pdgfb.L: marker via orthology, IEA based on PDGFB (Hsa)
- ptgir.L: implicated via orthology, IEA based on PTGIR (Hsa)
- bmpr1b.L: marker via orthology, IEA based on BMPR1B (Hsa)
- alox5ap.S: marker via orthology, IEA based on ALOX5AP (Hsa)
- c1qtnf7.L: marker via orthology, IEA based on C1QTNF7 (Hsa)
- il1b.S: marker via orthology, IEA based on IL1B (Hsa)
- cdh2.L: marker via orthology, IEA based on CDH2 (Hsa)
- vegfb.L: implicated via orthology, IEA based on VEGFB (Hsa)
- il13ra1.L: marker via orthology, IEA based on IL13RA1 (Hsa)
- cd86.L: marker via orthology, IEA based on CD86 (Hsa)
- nampt.L: marker via orthology, IEA based on NAMPT (Hsa)
- sms.L: marker via orthology, IEA based on SMS (Hsa)
- il6.S: marker via orthology, IEA based on IL6 (Hsa)
- tp53bp1.S: marker via orthology, IEA based on TP53BP1 (Hsa)
- bmpr1a.S: marker via orthology, IEA based on BMPR1A (Hsa)
- vim.2.L: marker via orthology, IEA based on VIM (Hsa)
- serpine1.S: implicated via orthology, IEA based on SERPINE1 (Hsa)
- birc5l.S: marker via orthology, IEA based on BIRC5 (Hsa)
- crp.4.L: marker via orthology, IEA based on CRP (Hsa)
- acvrl1.S: implicated via orthology, IEA based on ACVRL1 (Hsa)
- atp2a2.S: implicated via orthology, IEA based on ATP2A2 (Hsa)
- mapk1.L: implicated via orthology, IEA based on MAPK1 (Hsa)
- slc1a5.L: marker via orthology, IEA based on SLC1A5 (Hsa)
- cd86.S: marker via orthology, IEA based on CD86 (Hsa)
- alox5ap.L (arachidonate 5-lipoxygenase activating protein L homeolog): marker via orthology, IEA based on ALOX5AP (Hsa)
- ednrb.S: marker via orthology, IEA based on EDNRB (Hsa)
- gc.S: marker via orthology, IEA based on GC (Hsa)
- notch1.L: marker via orthology, IEA based on NOTCH1 (Hsa)
- mif.L: marker via orthology, IEA based on MIF (Hsa)
- birc5.L: marker via orthology, IEA based on BIRC5 (Hsa)
- hdac3.S: marker via orthology, IEA based on HDAC3 (Hsa)
- mmp9.2.S: marker via orthology, IEA based on MMP9 (Hsa) | implicated via orthology, IEA based on MMP9 (Hsa)
- tnc.L: marker via orthology, IEA based on TNC (Hsa)
- ahr.L: marker via orthology, IEA based on AHR (Hsa)
- notch1.S: marker via orthology, IEA based on NOTCH1 (Hsa)
- gpx3.S: marker via orthology, IEA based on GPX3 (Hsa)
- ednra.L: marker via orthology, IEA based on EDNRA (Hsa)
- il13ra1.S: marker via orthology, IEA based on IL13RA1 (Hsa)
- fgf2.S: marker via orthology, IEA based on FGF2 (Hsa)
- eif5a2.S (eukaryotic translation initiation factor 5A S homeolog): marker via orthology, IEA based on EIF5A (Hsa)
- bmpr1b.S (bone morphogenetic protein receptor type 1B S homeolog): marker via orthology, IEA based on BMPR1B (Hsa)
- crp.L: marker via orthology, IEA based on CRP (Hsa)
- sod2.L: marker via orthology, IEA based on SOD2 (Hsa)
- il10.L: marker via orthology, IEA based on IL10 (Hsa)
- ptgir.S: implicated via orthology, IEA based on PTGIR (Hsa)
- c1qtnf7.S: marker via orthology, IEA based on C1QTNF7 (Hsa)
- edn2.S: marker via orthology, IEA based on EDN2 (Hsa)
- ace2.S: implicated via orthology, IEA based on ACE2 (Hsa)
- alox5.L (arachidonate 5-lipoxygenase L homeolog): marker via orthology, IEA based on ALOX5 (Hsa)
- slc6a4l.L: implicated via orthology, IEA based on SLC6A4 (Hsa)
- cyp2j2.L: implicated via orthology, IEA based on CYP2J2 (Hsa)
- cav1.S: marker via orthology, IEA based on CAV1 (Hsa)
- hpgd.L: marker via orthology, IEA based on HPGD (Hsa)
- trpc3.S: marker via orthology, IEA based on TRPC3 (Hsa)
- cd28.L: marker via orthology, IEA based on CD28 (Hsa)
- tnf.L: marker via orthology, IEA based on TNF (Hsa)
- dohh.L: marker via orthology, IEA based on DOHH (Hsa)
- hdac1.L (histone deacetylase 1 L homeolog): marker via orthology, IEA based on HDAC1 (Hsa)
- esr1.L: marker via orthology, IEA based on ESR1 (Hsa)
- epo.L: implicated via orthology, IEA based on EPO (Hsa)
- ctnnd1.L: marker via orthology, IEA based on CTNND1 (Hsa)
- epas1.L: implicated via orthology, IEA based on EPAS1 (Hsa)
- hpgd.S: marker via orthology, IEA based on HPGD (Hsa)
- dhps.S: marker via orthology, IEA based on DHPS (Hsa)
- slc6a4.S: implicated via orthology, IEA based on SLC6A4 (Hsa)
- htr1b.S: marker via orthology, IEA based on HTR1B (Hsa)
- hspa1a.S: implicated via orthology, IEA based on HSPA1A (Hsa)
- eif5a2.L: marker via orthology, IEA based on EIF5A (Hsa)
- hdac4.S: marker via orthology, IEA based on HDAC4 (Hsa)
- mmp9.S: implicated via orthology, IEA based on MMP9 (Hsa) | marker via orthology, IEA based on MMP9 (Hsa)
- apln.L: marker via orthology, IEA based on APLN (Hsa)
- tnf.S: marker via orthology, IEA based on TNF (Hsa)
- tnc.S: marker via orthology, IEA based on TNC (Hsa)
- tgfbr1.L: marker via orthology, IEA based on TGFBR1 (Hsa)
- nampt.S: marker via orthology, IEA based on NAMPT (Hsa)
- sars2.L: implicated via orthology, IEA based on SARS2 (Hsa)
- ahr.S: marker via orthology, IEA based on AHR (Hsa)
- birc5.S: marker via orthology, IEA based on BIRC5 (Hsa)
- hdac5.L: marker via orthology, IEA based on HDAC5 (Hsa)
- adm.L: implicated via orthology, IEA based on ADM (Hsa)
- ptgis.L: implicated via orthology, IEA based on PTGIS (Hsa)
- twist1.S (twist family bHLH transcription factor 1 S homeolog): marker via orthology, IEA based on TWIST1 (Hsa)
- kcna5.L: implicated via orthology, IEA based on KCNA5 (Hsa)
- ace2.L (angiotensin converting enzyme 2 L homeolog): implicated via orthology, IEA based on ACE2 (Hsa)
- tek.S: marker via orthology, IEA based on TEK (Hsa)
- vim.L: marker via orthology, IEA based on VIM (Hsa)
- edn1.L: marker via orthology, IEA based on EDN1 (Hsa)
- slc8a1.L: marker via orthology, IEA based on SLC8A1 (Hsa)
- hdac1.S: marker via orthology, IEA based on HDAC1 (Hsa)
- agtr1.L: implicated via orthology, IEA based on AGTR1 (Hsa)
- csf3.S: implicated via orthology, IEA based on CSF3 (Hsa)
- il1b.L: marker via orthology, IEA based on IL1B (Hsa)
- il13ra2.L: marker via orthology, IEA based on IL13RA2 (Hsa)
- egfr.L: marker via orthology, IEA based on EGFR (Hsa)
- birc5l.L: marker via orthology, IEA based on BIRC5 (Hsa)
- cdh2.S: marker via orthology, IEA based on CDH2 (Hsa)
- hspa1a.L: implicated via orthology, IEA based on HSPA1A (Hsa)
- agtr1.S: implicated via orthology, IEA based on AGTR1 (Hsa)
- acvrl1.L: implicated via orthology, IEA based on ACVRL1 (Hsa)
- mapk1.S: implicated via orthology, IEA based on MAPK1 (Hsa)
- ptger2.L: marker via orthology, IEA based on PTGER2 (Hsa)
- nppb.L (natriuretic peptide B L homeolog): marker via orthology, IEA based on NPPB (Hsa)
- fgf2.L: marker via orthology, IEA based on FGF2 (Hsa)
- cd28.S: marker via orthology, IEA based on CD28 (Hsa)
- gpx3.L: marker via orthology, IEA based on GPX3 (Hsa)
- hdac4.L (histone deacetylase 4 L homeolog): marker via orthology, IEA based on HDAC4 (Hsa)
- slc1a5.S: marker via orthology, IEA based on SLC1A5 (Hsa)
- atp2a2.L: implicated via orthology, IEA based on ATP2A2 (Hsa)
- nos3.L: implicated via orthology, IEA based on NOS3 (Hsa) | marker via orthology, IEA based on NOS3 (Hsa)
- ptger2.S: marker via orthology, IEA based on PTGER2 (Hsa)
- serpina1.S: marker via orthology, IEA based on SERPINA1 (Hsa)
- thpo.S: marker via orthology, IEA based on THPO (Hsa)
- egr1.L: marker via orthology, IEA based on EGR1 (Hsa)
- hdac2.L: marker via orthology, IEA based on HDAC2 (Hsa)
- trpc6.S: marker via orthology, IEA based on TRPC6 (Hsa)
- vwf.L (von Willebrand factor L homeolog): implicated via orthology, IEA based on VWF (Hsa)
- nppb.S: marker via orthology, IEA based on NPPB (Hsa)
- itga5.L (integrin subunit alpha 5 L homeolog): marker via orthology, IEA based on ITGA5 (Hsa)
- nos2.L: marker via orthology, IEA based on NOS2 (Hsa)
- crp.2.L: marker via orthology, IEA based on CRP (Hsa)
- slc8a1.S: marker via orthology, IEA based on SLC8A1 (Hsa)
- bmpr2.L: implicated via orthology, IEA based on BMPR2 (Hsa)
- gata6.S: marker via orthology, IEA based on GATA6 (Hsa)
- tek.L: marker via orthology, IEA based on TEK (Hsa)
- ccl5.L: marker via orthology, IEA based on CCL5 (Hsa)
- edn1.S: marker via orthology, IEA based on EDN1 (Hsa)
- hmox1.S (heme oxygenase 1 S homeolog): implicated via orthology, IEA based on HMOX1 (Hsa)
- cav1.L: marker via orthology, IEA based on CAV1 (Hsa)
- trpc3.L: marker via orthology, IEA based on TRPC3 (Hsa)
- serpina1.L: marker via orthology, IEA based on SERPINA1 (Hsa)
- tert.L: marker via orthology, IEA based on TERT (Hsa)
- ccl5.S: marker via orthology, IEA based on CCL5 (Hsa)
- apln.S (apelin S homeolog): marker via orthology, IEA based on APLN (Hsa)
- ednrb.L (endothelin receptor type B L homeolog): marker via orthology, IEA based on EDNRB (Hsa)
- trpc6.L: marker via orthology, IEA based on TRPC6 (Hsa)
- il6.L: marker via orthology, IEA based on IL6 (Hsa)
- kcna5.S: implicated via orthology, IEA based on KCNA5 (Hsa)
- csf3.L: implicated via orthology, IEA based on CSF3 (Hsa)
- sod2.S (superoxide dismutase 2 S homeolog): marker via orthology, IEA based on SOD2 (Hsa)
- vim.S: marker via orthology, IEA based on VIM (Hsa)
- epas1.S: implicated via orthology, IEA based on EPAS1 (Hsa)
- bmpr1a.L: marker via orthology, IEA based on BMPR1A (Hsa)
- ptk2.S: implicated via orthology, IEA based on PTK2 (Hsa)
- slc6a4.L: implicated via orthology, IEA based on SLC6A4 (Hsa)
- slc6a4l.S: implicated via orthology, IEA based on SLC6A4 (Hsa)
- hmox1.L: implicated via orthology, IEA based on HMOX1 (Hsa)
- dhps.L: marker via orthology, IEA based on DHPS (Hsa)
- crp.2.S (C-reactive protein, pentraxin-related, gene 2 S homeolog): marker via orthology, IEA based on CRP (Hsa)
- bmpr2.S: implicated via orthology, IEA based on BMPR2 (Hsa)
- epo.S: implicated via orthology, IEA based on EPO (Hsa)
- tgfbr1.S: marker via orthology, IEA based on TGFBR1 (Hsa)
- hdac2.S: marker via orthology, IEA based on HDAC2 (Hsa)
- ptk2.L: implicated via orthology, IEA based on PTK2 (Hsa)
- hdac5.S: marker via orthology, IEA based on HDAC5 (Hsa)
- cp.L: marker via orthology, IEA based on CP (Hsa)
- htr1b.L: marker via orthology, IEA based on HTR1B (Hsa)
- egr1.S: marker via orthology, IEA based on EGR1 (Hsa)
- esr1.S: marker via orthology, IEA based on ESR1 (Hsa)
- twist1.L: marker via orthology, IEA based on TWIST1 (Hsa)
- nos2.S (nitric oxide synthase 2 S homeolog): marker via orthology, IEA based on NOS2 (Hsa)
- il10.S: marker via orthology, IEA based on IL10 (Hsa)
- alox5.S (arachidonate 5-lipoxygenase S homeolog): marker via orthology, IEA based on ALOX5 (Hsa)
- ednra.S: marker via orthology, IEA based on EDNRA (Hsa)
- adm.S: implicated via orthology, IEA based on ADM (Hsa)
- thpo.L: marker via orthology, IEA based on THPO (Hsa)
- egfr.S: marker via orthology, IEA based on EGFR (Hsa)
- tgfb1.S (transforming growth factor beta 1 S homeolog): marker via orthology, IEA based on TGFB1 (Hsa) | implicated via orthology, IEA based on TGFB1 (Hsa)
- tp53bp1.L: marker via orthology, IEA based on TP53BP1 (Hsa)
- il13ra2.S: marker via orthology, IEA based on IL13RA2 (Hsa)

Further genes annotated to more specific terms (25):
mfn2.L erg.S atp13a3.L capns1.L cps1.S mfn1.S mfn2.S ryr1.L foxf1.S fbxo32.S fbxo32.L trim63.S smad9.L ddit3.S eif2ak4.L smad9.S ryr1.S mfn1.L cps1.L foxf1.L trim63.L erg.L fgfr2.S ddit3.L fgfr2.L

Identifier: DOID:6432
Synonyms: PHT
Parent terms: is a hypertension; is a lung disease
Child terms with annotated genes: persistent fetal circulation syndrome (4); primary pulmonary hypertension (27); pulmonary venoocclusive disease (9)
